Gene list: Hirschsprung Disease
Species: Homo sapiens
Database: Enrichr library PhenGenI Association 2021
Set type: genes mapped to variants associated with a trait
Resource: https://www.ncbi.nlm.nih.gov/gap/phegeni

Genes (13):
- DEFB128 (defensin beta 128)
- HMGN2P11 (high mobility group nucleosomal binding domain 2 pseudogene 11)
- HMGN2P26 (high mobility group nucleosomal binding domain 2 pseudogene 26)
- DEFB129 (defensin beta 129)
- STIM2 (stromal interaction molecule 2)
- PHOX2B (paired like homeobox 2B)
- MEMO1P3 (MEMO1 pseudogene 3)
- SLC6A20 (solute carrier family 6 member 20)
- NRG1 (neuregulin 1)
- RPL7P30 (ribosomal protein L7 pseudogene 30)
- MRPL51P1 (mitochondrial ribosomal protein L51 pseudogene 1)
- RET (ret proto-oncogene)
- VRK2 (VRK serine/threonine kinase 2)
